TG(20:2n6/18:1(11Z)/18:3(9Z,12Z,15Z))
Homo sapiens, Harmonizome dataset HMDB Metabolites of Enzymes

Link: http://www.hmdb.ca/metabolites/HMDB53387
Set type: metabolite
Association: protein-metabolite associations by manual literature curation
Measurement: association by literature curation

Genes (34):
MOGAT1, SLC27A1, CEL, PNPLA4, LIPG, P4HB, APOA4, PNPLA3, APOC3, MOGAT2, PNLIPRP2, LIPE, MGLL, APOA5, APOB, MOGAT3, LIPF, PNLIPRP1, LPL, PNLIP, CPT1A, PLB1, CETP, DGAT2, MTTP,
APOE, APOA1, LIPA, DGAT1, LIPC, CES1, CD36, CPT1B, CPT2
